GO term: maintenance of presynaptic active zone structure
Species: Homo sapiens
Database: Gene Ontology annotations
Description: A process which maintains the organization and the arrangement of proteins at the active zone to ensure the fusion and docking of vesicles and the release of neurotransmitters.
Identifier: GO:0048790
Synonyms: maintenance of pre-synaptic active zone structure
Parent terms: is a maintenance of synapse structure; is a presynaptic active zone organization
Aspect: biological process
Evidence codes: IBA biological aspect of ancestor; IEA electronic annotation

Genes annotated directly (2):
- ERC1 (ELKS/RAB6-interacting/CAST family member 1): involved in, IBA
- ERC2 (ELKS/RAB6-interacting/CAST family member 2): involved in, IBA

Genes annotated directly: involved in, IEA (5):
BSN, PCLO, RIMS1, RIMS2, RIMS3
